# bl20

Organism: Homo sapiens
Source: Enrichr library Jensen TISSUES
Set type: genes or proteins expressed in a tissue or cell type
Resource: http://tissues.jensenlab.org/

Genes (12):
CA1, CACNB4, LIPN, LRP5, MRPL28, MTRNR2L7, NDUFB8, PCSK5, SP3, SP6, SP8, SP9
